positive regulation of protein polyubiquitination
Macaca mulatta, Gene Ontology annotations

Any process that activates or increases the frequency, rate or extent of protein polyubiquitination.

Identifier: GO:1902916
Synonyms: positive regulation of protein polyubiquitinylation; positive regulation of protein polyubiquitylation; up regulation of protein polyubiquitination; up regulation of protein polyubiquitinylation; up regulation of protein polyubiquitylation; up-regulation of protein polyubiquitination
Parent terms: is a positive regulation of protein ubiquitination; is a regulation of protein polyubiquitination
Regulates: positively regulates protein polyubiquitination
Child terms with annotated genes: positive regulation of protein K63-linked ubiquitination (9); positive regulation of protein K48-linked ubiquitination (2); positive regulation of protein linear polyubiquitination (2)
Aspect: biological process
Evidence codes: IEA electronic annotation

Genes annotated directly (2):
- MARCHF7 (membrane associated ring-CH-type finger 7): involved in, IEA
- SPSB4 (splA/ryanodine receptor domain and SOCS box containing 4): involved in, IEA

Further genes annotated to more specific terms (12):
- BIRC2 (baculoviral IAP repeat containing 2)
- CUL3 (cullin 3)
- DDX3X (DEAD-box helicase 3 X-linked)
- GABARAP (GABA type A receptor-associated protein)
- KCTD10 (potassium channel tetramerization domain containing 10)
- NOD2 (nucleotide binding oligomerization domain containing 2)
- PRKN (parkin RBR E3 ubiquitin protein ligase)
- PTPN22 (protein tyrosine phosphatase non-receptor type 22)
- RIPK2 (receptor interacting serine/threonine kinase 2)
- UBE2N (ubiquitin conjugating enzyme E2 N)
- UBE2V2 (ubiquitin conjugating enzyme E2 V2)
- XIAP (X-linked inhibitor of apoptosis)
